Organism: Homo sapiens
Source: DisGeNET, all sources
Class: Neoplastic Process

Score below 0.1, mostly text-mined (7):
ALK DES FN1 SMN1 SMN2 TP53 USP6

Disease: Low grade myofibroblastic sarcoma
UMLS: C1708751
